lateral plasma membrane
Sus scrofa, Gene Ontology annotations

The portion of the plasma membrane at the lateral side of the cell. In epithelial cells, lateral plasma membranes are on the sides of cells which lie at the interface of adjacent cells.

Identifier: GO:0016328
Parent terms: is a cellular anatomical structure; part of plasma membrane
Aspect: cellular component
Evidence codes: IBA biological aspect of ancestor; IEA electronic annotation; ISS sequence or structural similarity

Genes annotated directly (8):
- ANXA1 (annexin A1): located in, IEA; ISS
- EPCAM (epithelial cell adhesion molecule): is active in, IBA | located in, ISS; IEA
- MTCL1 (microtubule crosslinking factor 1): is active in, IBA
- POPDC1 (popeye domain cAMP effector 1): located in, ISS; IEA
- PPP2R1A (protein phosphatase 2 scaffold subunit Aalpha): located in, IEA; ISS
- SLC22A1 (solute carrier family 22 member 1): located in, IEA; ISS
- TACSTD2 (tumor associated calcium signal transducer 2): is active in, IBA | located in, ISS
- TBCD (tubulin folding cofactor D): is active in, IBA | located in, IEA

Genes annotated directly: located in, IEA (37):
ATP1A1, SLC26A7, ANXA9, GJA1, IQGAP1, DVL1, CDH1, MYO1C, FZD3, RAB13, SLC12A2, MYO1A, SLC26A5, ATP1B2, VANGL1, APC, ABCC1, SLC16A3, CLDN1, CTNNB1, VANGL2, MARK2, AXIN1, NSG1, IQGAP3,
PTPRO, NKD2, ATP1B1, GNA12, PPL, SLC30A5, SPTAN1, ANK3, KCNB1, DVL2, ERBB3, C1QTNF5
